lncRNA-135528
Homo sapiens, LncTarD

Positively regulated targets (1):
- CXCL10 (C-X-C motif chemokine ligand 10): Spontaneous tumor regression, apoptosis process(-);cell proliferation(+);cell cycle(+);JAK/STAT signaling pathway(+); PMID 30232656
